Organism: Xenopus tropicalis
Source: Gene Ontology annotations
Aspect: molecular function
Evidence codes: IBA biological aspect of ancestor

Genes annotated directly (1):
- edn1: enables, IBA

GO term: endothelin A receptor binding
Binding to an endothelin A receptor.
Identifier: GO:0031707
Synonyms: endothelin-1 receptor binding
Parent terms: is a bombesin receptor binding
